Gene set: DG(18:1n7/0:0/18:2n6)
Species: Homo sapiens
Database: Harmonizome dataset HMDB Metabolites of Enzymes
Link: http://www.hmdb.ca/metabolites/HMDB56183
Set type: metabolite
Association: protein-metabolite associations by manual literature curation
Measurement: association by literature curation

Genes (108):
- ROCK2 (Rho associated coiled-coil containing protein kinase 2)
- PNLIPRP1 (pancreatic lipase related protein 1)
- PNPLA4 (patatin like domain 4, phospholipase and triacylglycerol lipase)
- DAGLB (diacylglycerol lipase beta)
- PRKD3 (protein kinase D3)
- PLCB2 (phospholipase C beta 2)
- PNPLA2 (patatin like domain 2, triacylglycerol lipase)
- PLCB1 (phospholipase C beta 1)
- RASSF1 (Ras association domain family member 1)
- MOGAT3 (monoacylglycerol O-acyltransferase 3)
- MOGAT2 (monoacylglycerol O-acyltransferase 2)
- PRKD1 (protein kinase D1)
- SGMS1 (sphingomyelin synthase 1)
- PRKCB (protein kinase C beta)
- PRKCQ (protein kinase C theta)
- RASGRP2 (RAS guanyl releasing protein 2)
- LPL (lipoprotein lipase)
- RASGRP1 (RAS guanyl releasing protein 1)
- UNC13A (unc-13 homolog A)
- DGKD (diacylglycerol kinase delta)
- ARHGAP45 (Rho GTPase activating protein 45)
- PNLIPRP2 (pancreatic lipase related protein 2 (gene/pseudogene))
- ARHGAP29 (Rho GTPase activating protein 29)
- PLCE1 (phospholipase C epsilon 1)
- LIPF (lipase F, gastric type)
- CDC42BPG (CDC42 binding protein kinase gamma)
- AGK (acylglycerol kinase)
- AWAT1 (acyl-CoA wax alcohol acyltransferase 1)
- PLCZ1 (phospholipase C zeta 1)
- PLCB3 (phospholipase C beta 3)
- CIT (citron rho-interacting serine/threonine kinase)
- AWAT2 (acyl-CoA wax alcohol acyltransferase 2)
- GAL3ST1 (galactose-3-O-sulfotransferase 1)
- PLCG1 (phospholipase C gamma 1)
- PLCD3 (phospholipase C delta 3)
- LIPE (lipase E, hormone sensitive type)
- CDS2 (CDP-diacylglycerol synthase 2)
- PCYT1A (phosphate cytidylyltransferase 1A, choline)
- DGAT2 (diacylglycerol O-acyltransferase 2)
- PLPP3 (phospholipid phosphatase 3)
- RAF1 (Raf-1 proto-oncogene, serine/threonine kinase)
- TRPC3 (transient receptor potential cation channel subfamily C member 3)
- DGKA (diacylglycerol kinase alpha)
- VAV3 (vav guanine nucleotide exchange factor 3)
- DGAT2L6 (diacylglycerol O-acyltransferase 2 like 6)
- BRAF (B-Raf proto-oncogene, serine/threonine kinase)
- PLEKHM3 (pleckstrin homology domain containing M3)
- PLCH1 (phospholipase C eta 1)
- PRKCH (protein kinase C eta)
- RASGRP4 (RAS guanyl releasing protein 4)
- PRKCG (protein kinase C gamma)
- LIPG (lipase G, endothelial type)
- PLPP1 (phospholipid phosphatase 1)
- CDS1 (CDP-diacylglycerol synthase 1)
- MYO9B (myosin IXB)
- UNC13B (unc-13 homolog B)
- CEL (carboxyl ester lipase)
- AKAP13 (A-kinase anchoring protein 13)
- TRPC7 (transient receptor potential cation channel subfamily C member 7)
- DGKI (diacylglycerol kinase iota)
- PNPLA3 (patatin like domain 3, 1-acylglycerol-3-phosphate O-acyltransferase)
- SGMS2 (sphingomyelin synthase 2)
- DGKH (diacylglycerol kinase eta)
- PGS1 (phosphatidylglycerophosphate synthase 1)
- TRPC6 (transient receptor potential cation channel subfamily C member 6)
- PRKCE (protein kinase C epsilon)
- DGKQ (diacylglycerol kinase theta)
- PRKCI (protein kinase C iota)
- DGKG (diacylglycerol kinase gamma)
- MOGAT1 (monoacylglycerol O-acyltransferase 1)
- KSR1 (kinase suppressor of ras 1)
- ROCK1 (Rho associated coiled-coil containing protein kinase 1)
- CHPT1 (choline phosphotransferase 1)
- PRKCZ (protein kinase C zeta)
- KSR2 (kinase suppressor of ras 2)
- PLCD4 (phospholipase C delta 4)
- CDIPT (CDP-diacylglycerol--inositol 3-phosphatidyltransferase)
- GMIP (GEM interacting protein)
- PRKCA (protein kinase C alpha)
- PNLIPRP3 (pancreatic lipase related protein 3)
- ARHGEF28 (Rho guanine nucleotide exchange factor 28)
- STAC3 (SH3 and cysteine rich domain 3)
- PITPNM1 (phosphatidylinositol transfer protein membrane associated 1)
- CDC42BPA (CDC42 binding protein kinase alpha)
- PRKCD (protein kinase C delta)
- SLC27A1 (solute carrier family 27 member 1)
- PRKD2 (protein kinase D2)
- PLPP2 (phospholipid phosphatase 2)
- DGKB (diacylglycerol kinase beta)
- DGAT1 (diacylglycerol O-acyltransferase 1)
- LIPC (lipase C, hepatic type)
- UNC13C (unc-13 homolog C)
- DGKE (diacylglycerol kinase epsilon)
- PNLIP (pancreatic lipase)
- PLCD1 (phospholipase C delta 1)
- PLCH2 (phospholipase C eta 2)
- CDC42BPB (CDC42 binding protein kinase beta)
- RAPGEF2 (Rap guanine nucleotide exchange factor 2)
- PLCG2 (phospholipase C gamma 2)
- DGKK (diacylglycerol kinase kappa)
- DEF8 (differentially expressed in FDCP 8 homolog)
- PLCB4 (phospholipase C beta 4)
- TNS2 (tensin 2)
- ARHGEF2 (Rho/Rac guanine nucleotide exchange factor 2)
- ARAF (A-Raf proto-oncogene, serine/threonine kinase)
- VAV2 (vav guanine nucleotide exchange factor 2)
- DAGLA (diacylglycerol lipase alpha)
- PLEKHM1 (pleckstrin homology and RUN domain containing M1)
